ketamine
Rattus norvegicus, DrugCentral

Targets (7):
- Grin1 (glutamate ionotropic receptor NMDA type subunit 1): pIC50 6.21; ion channel
- Grin2a (glutamate ionotropic receptor NMDA type subunit 2A): pIC50 6.21; ion channel
- Grin2b (glutamate ionotropic receptor NMDA type subunit 2B): pIC50 6.21; ion channel
- Grin2c (glutamate ionotropic receptor NMDA type subunit 2C): pIC50 6.21; ion channel
- Grin2d (glutamate ionotropic receptor NMDA type subunit 2D): pIC50 6.21; ion channel
- Grin3a (glutamate ionotropic receptor NMDA type subunit 3A): pIC50 6.21; ion channel
- Grin3b (glutamate ionotropic receptor NMDA type subunit 3B): pIC50 6.21; ion channel
